# nasal type extranodal NK/T-cell lymphoma

Organism: Rattus norvegicus
Source: Alliance of Genome Resources disease annotations
Evidence codes: IEA electronic annotation

A mature T-cell and NK-cell lymphoma that is characterized by an often angiocentric and angiodestructive cellular infiltrate composed of EBV positive NK/T cells.

Associated genes (7):
- Abcb1a (ATP binding cassette subfamily B member 1A): marker via orthology, IEA based on ABCB1 (Hsa)
- Cd274 (CD274 molecule): marker via orthology, IEA based on CD274 (Hsa)
- Abcb1b (ATP-binding cassette, sub-family B member 1B): marker via orthology, IEA based on ABCB1 (Hsa)
- Stat3 (signal transducer and activator of transcription 3): marker via orthology, IEA based on STAT3 (Hsa)
- Prdm1 (PR/SET domain 1): marker via orthology, IEA based on PRDM1 (Hsa)
- Fas (Fas cell surface death receptor): implicated via orthology, IEA based on FAS (Hsa)
- Gpx3 (glutathione peroxidase 3): marker via orthology, IEA based on GPX3 (Hsa)

Identifier: DOID:0080797
Synonyms: extranodal NK-T-cell lymphoma; Extranodal NK T Cell Lymphoma, Nasal; Extranodal NK T Cell Lymphoma, Nasal and Nasal Type; Extranodal NK-T-Cell Lymphomas
Parent terms: is a mature T-cell and NK-cell lymphoma; is a T-cell non-Hodgkin lymphoma; is a nasal cavity cancer
